# asymptomatic hyperuricemia

Organism: Homo sapiens
Source: DisGeNET, all sources
Class: Disease or Syndrome

Score below 0.1, mostly text-mined (9):
IL6 CXCL8 KLRK1 SLC40A1 SLC22A12 MIR155 MIR223 MIR451A KLRC4-KLRK1

UMLS: C0281782
